microRNA set: GAGAAUG
Species: Mus musculus
Database: miEAA, miRBase Seed family mature

microRNAs (1):
- mmu-miR-3062-5p
